# Camurati-Engelmann disease

Organism: Homo sapiens
Source: Alliance of Genome Resources disease annotations
Evidence codes: IEA electronic annotation

An osteosclerosis characterized by the cortical thickening of the diaphyses of the long bones.

Associated genes (1):
- MITF (melanocyte inducing transcription factor): implicated via orthology, IEA based on Mitf (Mmu)

Further genes annotated to more specific terms (2):
TGFB1, TGFB2

Identifier: DOID:4997
Synonyms: CAEND; Camurati-Engelmann syndrome; CED; diaphyseal dysplasia; diaphyseal hyperostosis; Engelman's disease
Parent terms: is a monogenic disease; is a osteochondrodysplasia; is a osteosclerosis
Child terms with annotated genes: Camurati-Engelmann disease 1 (1); Camurati-Engelmann disease 2 (1)
